Gene set: LAMTOR5-AS1
Species: Homo sapiens
Database: Enrichr library lncHUB lncRNA Co-Expression
Set type: genes whose expression correlates most with the named gene across public RNA-seq samples
Resource: https://amp.pharm.mssm.edu/lnchub/

Genes (100):
ABHD14A-ACY1, ACAA2, ACADM, ACMSD, ACOT11, ACSM2A, ACSM2B, ACY1, AGMAT, AGXT2, AIFM1, AK4, AKR7A2, ALDH4A1, ALDH6A1, ARHGAP24, ATP5PB, AXDND1, BBOX1, BDH2, BHMT, BHMT2, BKGD, BPHL, CENPS,
CENPS-CORT, CLCN5, CLTRN, CLYBL, CMBL, CRYL1, CRYZ, CTXN3, CUBN, DHDH, DMGDH, EHHADH, FAHD1, FAM151A, FMO1, GATM, GIPC2, GLYAT, GLYATL1, HAO2, HIBCH, HOGA1, KGD4, KHK, KIAA1191,
KL, LAMTOR5, MIOX, MSRA, NAT8, NOX4, NQO2, PBLD, PCK1, PDZK1, PDZK1IP1, PEPD, PRODH2, PTH1R, RBKS, RBP5, RNF212B, RNF5, SDHB, SHMT1, SLC13A1, SLC13A3, SLC16A12, SLC16A4, SLC16A9,
SLC17A1, SLC22A11, SLC22A12, SLC22A13, SLC22A2, SLC22A6, SLC22A8, SLC23A1, SLC34A1, SLC34A3, SLC36A2, SLC37A4, SLC3A1, SLC47A1, SLC5A10, SLC5A12, SLC6A19, SLC7A7, SLC7A9, SMIM24, SUCLG1, TCN2, TINAG, TMEM174, UGT2B7
